Organism: Homo sapiens
Source: Enrichr library Rare Diseases GeneRIF Gene Lists
Set type: genes associated with a disease
Resource: https://www.ncbi.nlm.nih.gov/gene/about-generif

Genes (99):
ABCA3, ADAM17, AKR1D1, ARHGEF4, BAX, CAMP, CCN3, CCN5, CD1C, CDC42, CDH1, CLEC9A, CRLF1, CTNNB1, CXCL17, DKC1, DMPK, DSP, EGF, EGR1, FAM13A, FGF1, FGF9, FGFR1, FN1,
GDNF, GLA, GLIS3, GREM1, HBEGF, HGF, HNF1A, ID1, IL22, IL38, ILK, INVS, ITGA3, ITGB1, JUND, LGALS3, LMNA, MAP2K4, MAPK8, MIR146A, MIR154, MIR15A, MIR15B, MIR200A, MIR200B,
MIR34A, MMP1, MMP7, MUC1, MUC5AC, MUC5B, MYH7, MYPN, NLRP3, NOTCH3, NPHP1, NPHP3, NRP1, NRP2, NTRK1, PDGFD, PRKAG2, PRKCA, PRKCB, RASSF1, ROCK1, ROCK2, RTEL1, RXFP1, S100A9,
SFTPA1, SFTPA2, SFTPC, SFTPD, SMAD2, SMAD3, SNAI1, SRC, STAT3, TBX21, TBXT, TERC, TERT, TGFB1, THBD, TNFSF13B, TP63, TUBB3, UMOD, VEGFD, WNT10A, WNT5A, WNT7B, ZEB1

Gene set: Familial interstitial fibrosis
